Disease: Steroid-resistant nephrotic syndrome
Species: Homo sapiens
Database: DisGeNET, all sources
UMLS: C0403397
Class: Disease or Syndrome

Score 0.3 or more (3):
SGPL1, COQ6, TBC1D8B

Score 0.1 to 0.3 (10):
NPHS1, WT1, NUP93, CRB2, NUP205, NUP160, SMARCAL1, NPHS2, NUP133, NUP85

Score below 0.1, mostly text-mined (60):
COQ8B ACTN4 TRPC6 COL4A3 ACE ABCB1 PLCE1 NUP107 ALB EGF LAMB2 TNF APOL1 MAGI2 TBC1D9 CD2AP WDR73 ARSB SERPING1 CD9 CD40 CDC42 EDN1 FAT1 NR3C1
GUK1 HDAC2 HLA-DQA1 IFNG IL2 IL4 MDM4 MIF ABCC1 MSH3 MYO1E NFKB1 PAX2 RELA SYT1 LAGE3 RAB11A KAT2B ARHGEF7 COQ7 AVIL CABIN1 COQ2 TPRKB ASCC1
KIRREL1 OSGEP COQ9 XPO5 GORASP1 WNK1 NEIL1 TP53RK KTWS H3P40
